Hartnup Disorder
Mus musculus, SMPDB, Enrichment Map gene sets

Identifier: SMP0000189
Note: members projected from human orthologs

Genes (27):
- Atp1a1 (ATPase, Na+/K+ transporting, alpha 1 polypeptide)
- Atp1a2 (ATPase, Na+/K+ transporting, alpha 2 polypeptide)
- Atp1a3 (ATPase, Na+/K+ transporting, alpha 3 polypeptide)
- Atp1b1 (ATPase, Na+/K+ transporting, beta 1 polypeptide)
- Atp1b2 (ATPase, Na+/K+ transporting, beta 2 polypeptide)
- Atp1b3 (ATPase, Na+/K+ transporting, beta 3 polypeptide)
- Clcnkb (chloride channel, voltage-sensitive Kb)
- Nr3c2 (nuclear receptor subfamily 3, group C, member 2)
- Scnn1a (sodium channel, nonvoltage-gated 1 alpha)
- Scnn1b (sodium channel, nonvoltage-gated 1 beta)
- Scnn1g (sodium channel, nonvoltage-gated 1 gamma)
- Slc12a1 (solute carrier family 12, member 1)
- Slc12a3 (solute carrier family 12, member 3)
- Slc12a6 (solute carrier family 12, member 6)
- Slc14a2 (solute carrier family 14 (urea transporter), member 2)
- Slc1a1 (solute carrier family 1 (neuronal/epithelial high affinity glutamate transporter, system Xag), member 1)
- Slc22a2 (solute carrier family 22 (organic cation transporter), member 2)
- Slc22a6 (solute carrier family 22 (organic anion transporter), member 6)
- Slc38a4 (solute carrier family 38, member 4)
- Slc3a1 (solute carrier family 3, member 1)
- Slc3a2 (solute carrier family 3 (activators of dibasic and neutral amino acid transport), member 2)
- Slc6a20a (solute carrier family 6 (neurotransmitter transporter), member 20A)
- Slc7a5 (solute carrier family 7 (cationic amino acid transporter, y+ system), member 5)
- Slc7a6 (solute carrier family 7 (cationic amino acid transporter, y+ system), member 6)
- Slc7a7 (solute carrier family 7 (cationic amino acid transporter, y+ system), member 7)
- Slc7a8 (solute carrier family 7 (cationic amino acid transporter, y+ system), member 8)
- Slc7a9 (solute carrier family 7 (cationic amino acid transporter, y+ system), member 9)
